Organism: Homo sapiens
Source: Enrichr library DisGeNET
Set type: genes associated with a disease
Resource: https://www.disgenet.org

Genes (34):
ADAM17 AREG BCL2 BRAF BTC CCNH CD34 CD44 CGA EGFR EREG ETV1 ETV6 GCA HBEGF IGF1R KCNIP3 KIT MAX MMP2 MTA1 NTRK3 PDGFRA PDGFRB PEBP1
PIK3CA PROM1 PTEN SDHB SDHC SDHD SGSM3 SLITRK3 VEGFA

Gene list: PARAGANGLIOMA AND GASTRIC STROMAL SARCOMA
